Organism: Danio rerio
Source: Alliance of Genome Resources curated wild-type expression
Aspect: zebrafish anatomy

Genes expressed here (7):
- efnb1 (ephrin B1): (Segmentation:26+ somites, immunohistochemistry) PMID:27825440
- foxa2 (forkhead box A2): (Segmentation:20-25 somites, RNA in situ) PMID:12618131; (Pharyngula:Prim-5, RNA in situ) PMID:12618131
- pdx1 (pancreatic and duodenal homeobox 1): (Pharyngula:Prim-25, RNA in situ) PMID:11731484; (Pharyngula:Prim-5, RNA in situ) PMID:12618131; 2 more
- hhex (hematopoietically expressed homeobox): (Pharyngula:Prim-5, RNA in situ) PMID:12618131; (Pharyngula:Prim-5, RNA in situ) PMID:30428031
- osr2 (odd-skipped related transciption factor 2): (Pharyngula:Prim-5, RNA in situ) PMID:23913342
- sfrp5 (secreted frizzled-related protein 5): (Pharyngula:Prim-15, RNA in situ) PMID:23638093; (Pharyngula:Prim-5, RNA in situ) PMID:23638093
- gata6 (GATA binding protein 6): (Pharyngula:Prim-5, RNA in situ) PMID:12618131; (Segmentation:20-25 somites, RNA in situ) PMID:12618131

Structure: intestinal rod
Multicellular structure composed of endodermal cells that forms a continuous rod along the anterior-posterior axis of the embryo in contact with the YSL.  This rod will give rise to the endodermal components of the alimentary canal and its connected organs: liver, gall bladder pancreas and swim bladder. Does not have part pharyngeal endoderm.
Identifier: ZFA:0005737
Parent terms: is a anatomical entity; is a multi-tissue structure
